Relations of Homo sapiens RANBP1 in MSigDB transcription factor motif sets, through Pathway Commons

RANBP1 has its expression controlled by E2F1 [PMID 10187822]; E2F4; EGR3; ELF2; ESRRA; GABPA; GABPB2; MAX; MYB; MYC; NF1; PAX4; RB1; SF1; SOX9; SP1 [PMID 10187822]; SPZ1; TFDP1 [PMID 10187822]; TFDP2 [PMID 10187822].